Transcription factor: ZNF223 (zinc finger protein 223)
Species: Homo sapiens
Database: ChEA3, Enrichr query co-occurrence library
Content: the 300 genes that most often appear with the factor in gene lists submitted for enrichment analysis

Co-occurring genes (297):
EGR1, ZNF786, NCOA3, BLZF1, ZNF14, ZNF486, BHLHE40, ZNF682, USP49, HACD4, ZNF549, ALPP, NUBPL, N4BP2, AHR, FOS, DTWD2, ZNF430, PNPT1, HAUS2, IL18, TXNIP, HSD17B7P2, ERAP2, ZNF284,
ZNF652, ZNF234, DUSP19, ZNF155, EID2B, ZNF738, RNF141, ZNF222, FKBP14, EVI5, HID1, TMEM267, BIRC3, DAPP1, HOOK2, CREB1, ZNF69, ZNF394, MBD4, MAGT1, DHRS3, SLC2A3, FKTN, DDIT4, ZNF45,
ZNF221, ID3, ICA1, FEM1C, ZNF227, INIP, LRRFIP1, MIGA1, PXDN, STRIP2, IFI6, IL17RD, CCBE1, ZNF577, IL10, HOOK1, TCAF1, ZNF226, ZNF224, CTDSP2, GALNT3, PDE4C, ZNF404, RGS2, LILRB1,
PPA2, SLC4A4, SGK1, SNAPC1, DNAJC28, EIF2AK4, PDCD4, SEMA3E, ZNF235, AURKB, NLRP8, LMOD3, HNRNPU, PCDHB9, EFNA2, ABCA1, JUN, RAX2, ZNF112, CDKN1A, SLC25A51, XRCC2, TRAF3, LRIG1, SERPINB8,
RPL7L1, CYP1B1, COLEC11, ITM2C, DPYSL2, CXCL8, ZNF91, STAT1, EPRS1, ADM, CHRNA5, TMEM17, MX1, THBS1, ZMAT3, CADPS2, PCDHB16, DUSP5, TP53INP1, SSTR2, SMIM29, CDAN1, CMKLR2, SHCBP1, ID2,
PKN1, AIRE, DUSP6, GJD3, IER3, ZNF615, MCM8, DUSP12, ZNF180, NFKBIA, DCLRE1C, OCIAD1, GNPDA1, ZNF160, PDPK1, FZD9, SLC38A1, KLF6, BASP1, PRKCSH, LCOR, CSF2RA, MCMDC2, HECA, YRDC,
EXO5, CHD9, CSTB, HYPK, ZNF285, PIGU, GBP2, HSPA1A, IFIT1, NREP, POLR1B, HERC5, LITAF, SAMD9, LRRC37BP1, KDM5B, TGFBI, VCAN, PRXL2A, TIMP2, PPP1R15A, IFI44, ARID5B, NFKBIZ, ZNF302,
GABPB1, SEMA3C, DENR, KLHL28, SOX4, ZNF493, ID1, DDX51, IFITM2, OGT, XTBD1, ZNF606, CEP19, CCN2, CXCL10, TCAF2, MRPS12, TMEM106A, PTGR2, BCL6, ZNF93, ACSL1, SHROOM4, CCDC125, GDF15,
MBTD1, EPSTI1, CFLAR, LEP, MLF2, IFITM3, ZNF320, ZNF260, SLC44A4, IFIT3, KLF2, GADD45B, MLLT11, IFITM1, ALDOC, WSB1, LHFPL2, NDRG1, TIMP1, MAP3K1, TRIB1, SLC40A1, MAFB, ZNF573, NIBAN1,
DDOST, YPEL3, WDR74, ZNF329, TNFSF10, RHBDL2, ISG15, ABRAXAS1, MYC, TUBA1A, CEBPD, ZNF350, ZNF229, ZNF600, PLPPR3, BAZ2B, VPS41, TNFSF14, KLF9, IFI44L, CCND1, PIP4K2B, SRRM2, ISG20, PTGS2,
PHGDH, ZFP30, TMEM158, TOB1, LPP, SMIM14, ZNF140, CEBPB, SOCS2, CLK4, ARHGEF3, SLC16A12, TDRD1, ZNF528, BTG2, MT2A, LDLR, VMP1, HBP1, CEMIP2, ZNF420, ZNF585A, ZNF529, CREBRF, CD44,
METTL21A, PRRG4, LILRB3, ARL16, DDX17, SLC38A2, NEURL1, IL32, MRTFA, CHEK2, ZFP36, CRISPLD2, CITED2, GNS, ZFP36L1, EHD1, DDR2, COL5A1, TRIM2, H2BC21, CHST15, IL7R
